# familial adult myoclonic epilepsy

Organism: Homo sapiens
Source: Rat Genome Database disease ontology annotations
Evidence codes: IAGP association of genotype and phenotype

An adolescence-adult electroclinical syndrome characterized by adult-onset cortical myoclonus typically first seen as tremulous finger movements and myoclonus of the extremities.

Genes annotated directly (1):
- YEATS2 (YEATS domain containing 2): IAGP from ClinVar PMID:25741868

Further genes annotated to more specific terms (7):
ADRA2B CNTN2 MARCHF6 RAPGEF2 SAMD12 STARD7 TNRC6A

Identifier: DOID:0111689
Synonyms: BAFME; benign adult familial myoclonic epilepsy; benign adult familial myoclonus epilepsy; FAME; familial cortical myoclonic tremor and epilepsy; FCMTE
Parent terms: is a adolescence-adult electroclinical syndrome; is a Myoclonic Epilepsies
Child terms with annotated genes: familial adult myoclonic epilepsy 1 (1); familial adult myoclonic epilepsy 5 (1); familial adult myoclonic epilepsy 2 (2); familial adult myoclonic epilepsy 4 (1); familial adult myoclonic epilepsy 7 (1); familial adult myoclonic epilepsy 3 (1); familial adult myoclonic epilepsy 6 (1)
